Coronary Arteriosclerosis
Homo sapiens, DisGeNET, curated associations

UMLS: C0010054
Class: Disease or Syndrome

Associated genes (65):
- CCL2 (C-C motif chemokine ligand 2): score 0.60; CTD; 2 papers
- CD40LG (CD40 ligand): score 0.52; CTD; 1 papers
- ESR1 (estrogen receptor 1): score 0.50; CTD; 2 papers
- ABCG8 (ATP binding cassette subfamily G member 8): score 0.42; CTD; 1 papers
- ABCG5 (ATP binding cassette subfamily G member 5): score 0.41; CTD; 2 papers
- ABO (ABO, alpha 1-3-N-acetylgalactosaminyltransferase and alpha 1-3-galactosyltransferase): score 0.40; CTD; 1 papers
- APOA1 (apolipoprotein A1): score 0.40; CTD; 1 papers
- APOC3 (apolipoprotein C3): score 0.40; CTD; 1 papers
- CRP (C-reactive protein): score 0.40; CTD; 1 papers
- ACE (angiotensin I converting enzyme): score 0.40; CTD; 1 papers
- HMOX1 (heme oxygenase 1): score 0.40; CTD; 1 papers
- LDLR (low density lipoprotein receptor): score 0.40; CTD; 2 papers
- LPA (lipoprotein(a)): score 0.40; CTD; 2 papers
- LTA (lymphotoxin alpha): score 0.40; CTD; 1 papers
- MMP3 (matrix metallopeptidase 3): score 0.40; CTD; 1 papers
- NOS3 (nitric oxide synthase 3): score 0.40; CTD; 4 papers
- PON1 (paraoxonase 1): score 0.40; CTD; 3 papers
- PTGS2 (prostaglandin-endoperoxide synthase 2): score 0.40; CTD; 1 papers
- SORT1 (sortilin 1): score 0.40; CTD; 1 papers
- CXCL12 (C-X-C motif chemokine ligand 12): score 0.40; CTD; 1 papers
- TLR4 (toll like receptor 4): score 0.40; CTD; 1 papers
- VEGFA (vascular endothelial growth factor A): score 0.40; CTD; 2 papers
- KL (klotho): score 0.40; CTD; 1 papers
- GDF15 (growth differentiation factor 15): score 0.40; CTD; 1 papers
- ANGPTL4 (angiopoietin like 4): score 0.40; CTD; 1 papers
- APOA5 (apolipoprotein A5): score 0.40; CTD; 1 papers
- PHACTR1 (phosphatase and actin regulator 1): score 0.40; CTD; 3 papers
- PCSK9 (proprotein convertase subtilisin/kexin type 9): score 0.40; CTD; 2 papers
- MIR146A (microRNA 146a): score 0.40; CTD; 1 papers
- ADAMTS7 (ADAM metallopeptidase with thrombospondin type 1 motif 7): score 0.39; CTD; 1 papers
- TCF21 (transcription factor 21): score 0.38; CTD; 2 papers
- IRS1 (insulin receptor substrate 1): score 0.37; CTD; 1 papers
- PLPP3 (phospholipid phosphatase 3): score 0.37; CTD; 1 papers
- CDKN2B (cyclin dependent kinase inhibitor 2B): score 0.36; CTD; 1 papers
- EPO (erythropoietin): score 0.36; CTD; 1 papers
- PECAM1 (platelet and endothelial cell adhesion molecule 1): score 0.36; CTD; 1 papers
- TRIB1 (tribbles pseudokinase 1): score 0.36; CTD; 1 papers
- GNB3 (G protein subunit beta 3): score 0.35; CTD; 1 papers
- PAPPA (pappalysin 1): score 0.35; CTD; 1 papers
- JCAD (junctional cadherin 5 associated): score 0.35; CTD; 1 papers
- ADTRP (androgen dependent TFPI regulating protein): score 0.35; CTD; 1 papers
- GUCY1A1 (guanylate cyclase 1 soluble subunit alpha 1): score 0.34; CTD; 1 papers
- LIPA (lipase A, lysosomal acid type): score 0.34; CTD; 1 papers
- SH2B3 (SH2B adaptor protein 3): score 0.33; CTD; 1 papers
- DDAH2 (DDAH family member 2, ADMA-independent): score 0.33; CTD; 1 papers
- ZC3HC1 (zinc finger C3HC-type containing 1): score 0.33; CTD; 1 papers
- MIA3 (MIA SH3 domain ER export factor 3): score 0.33; CTD; 1 papers
- ESR2 (estrogen receptor 2): score 0.32; CTD; 1 papers
- PDGFD (platelet derived growth factor D): score 0.32; CTD; 1 papers
- MIR146B (microRNA 146b): score 0.32; CTD; 1 papers
- NAT2 (N-acetyltransferase 2): score 0.31; CTD; 1 papers
- ATP2B1 (ATPase plasma membrane Ca2+ transporting 1): score 0.31; CTD; 1 papers
- NPPB (natriuretic peptide B): score 0.31; CTD; 1 papers
- TERT (telomerase reverse transcriptase): score 0.31; CTD; 1 papers
- TRAF6 (TNF receptor associated factor 6): score 0.31; CTD; 1 papers
- ANKS1A (ankyrin repeat and sterile alpha motif domain containing 1A): score 0.31; CTD; 1 papers
- LMOD1 (leiomodin 1): score 0.31; CTD; 1 papers
- WDR12 (WD repeat domain 12): score 0.31; CTD; 1 papers
- HHIPL1 (HHIP like 1): score 0.31; CTD; 1 papers
- APCS (amyloid P component, serum): score 0.30; CTD; 1 papers
- IRAK1 (interleukin 1 receptor associated kinase 1): score 0.30; CTD; 1 papers
- PROCR (protein C receptor): score 0.30; CTD; 1 papers
- MRAS (muscle RAS oncogene homolog): score 0.30; CTD; 1 papers
- MRPS6 (mitochondrial ribosomal protein S6): score 0.30; CTD; 1 papers
- HECTD4 (HECT domain E3 ubiquitin protein ligase 4): score 0.30; CTD; 1 papers
